GOBP_MITOCHONDRIAL_TRANSMEMBRANE_TRANSPORT
Mus musculus, MSigDB 2026.2.Mm, GO biological process

mitochondrial transmembrane transport

Exact source: GO:1990542

Members (49):
- Slc25a39 (solute carrier family 25, member 39)
- Cpt2 (carnitine palmitoyltransferase 2)
- Slc25a15 (solute carrier family 25 (mitochondrial carrier ornithine transporter), member 15)
- Vdac1 (voltage-dependent anion channel 1)
- Romo1 (reactive oxygen species modulator 1)
- Tomm20l (translocase of outer mitochondrial membrane 20-like)
- Gm4984
- Abcb10 (ATP-binding cassette, sub-family B member 10)
- Tomm40l (translocase of outer mitochondrial membrane 40-like)
- Col6a1 (collagen, type VI, alpha 1)
- Ucp2 (uncoupling protein 2 (mitochondrial, proton carrier))
- Sfxn4 (sideroflexin 4)
- Slc25a20 (solute carrier family 25 (mitochondrial carnitine/acylcarnitine translocase), member 20)
- Dnajc15 (DnaJ heat shock protein family (Hsp40) member C15)
- Grpel1 (GrpE-like 1, mitochondrial)
- Hspa4 (heat shock protein family A (Hsp70) member 4)
- Samm50 (SAMM50 sorting and assembly machinery component)
- Tomm34 (translocase of outer mitochondrial membrane 34)
- Mpc2 (mitochondrial pyruvate carrier 2)
- Ucp3 (uncoupling protein 3 (mitochondrial, proton carrier))
- Vdac3 (voltage-dependent anion channel 3)
- Timm17a (translocase of inner mitochondrial membrane 17a)
- Sfxn2 (sideroflexin 2)
- Cpt1b (carnitine palmitoyltransferase 1b, muscle)
- Timm23 (translocase of inner mitochondrial membrane 23)
- Slc25a29 (solute carrier family 25 (mitochondrial carrier, palmitoylcarnitine transporter), member 29)
- Tomm22 (translocase of outer mitochondrial membrane 22)
- Timm44 (translocase of inner mitochondrial membrane 44)
- Hsp90aa1 (heat shock protein 90, alpha (cytosolic), class A member 1)
- Sfxn5 (sideroflexin 5)
- Tomm40 (translocase of outer mitochondrial membrane 40)
- Slc25a38 (solute carrier family 25, member 38)
- Timm50 (translocase of inner mitochondrial membrane 50)
- Tomm7 (translocase of outer mitochondrial membrane 7)
- Vdac2 (voltage-dependent anion channel 2)
- Ucp1 (uncoupling protein 1 (mitochondrial, proton carrier))
- Pam16 (presequence translocase-asssociated motor 16)
- Timm21 (translocase of inner mitochondrial membrane 21)
- Slc25a2 (solute carrier family 25 (mitochondrial carrier, ornithine transporter) member 2)
- Mpc1 (mitochondrial pyruvate carrier 1)
- Dnajc19 (DnaJ heat shock protein family (Hsp40) member C19)
- Dnlz (DNL-type zinc finger)
- Timm17b (translocase of inner mitochondrial membrane 17b)
- Tomm70a (translocase of outer mitochondrial membrane 70A)
- Sfxn3 (sideroflexin 3)
- Tomm20 (translocase of outer mitochondrial membrane 20)
- Sfxn1 (sideroflexin 1)
- Slc25a40 (solute carrier family 25, member 40)
- Grpel2 (GrpE-like 2, mitochondrial)
